Gene set: nucleocapsid
Species: Homo sapiens
Database: Harmonizome dataset GeneRIF Biological Term Annotations
Set type: biological term
Association: gene-biological term associations from literature-supported statements describing functions of genes
Measurement: association by literature curation

Genes (26):
- MTDH (metadherin)
- CASP3 (caspase 3)
- GZMB (granzyme B)
- EIF2AK2 (eukaryotic translation initiation factor 2 alpha kinase 2)
- PPIA (peptidylprolyl isomerase A)
- IFNA1 (interferon alpha 1)
- TGFB1 (transforming growth factor beta 1)
- AICDA (activation induced cytidine deaminase)
- PKLR (pyruvate kinase L/R)
- APOBEC3G (apolipoprotein B mRNA editing enzyme catalytic subunit 3G)
- IRF3 (interferon regulatory factor 3)
- HLA-A (major histocompatibility complex, class I, A)
- TSG101 (tumor susceptibility 101)
- TRIP6 (thyroid hormone receptor interactor 6)
- IFNG (interferon gamma)
- IFNB1 (interferon beta 1)
- ABCE1 (ATP binding cassette subfamily E member 1)
- NFKB1 (nuclear factor kappa B subunit 1)
- ACTB (actin beta)
- CNBP (CCHC-type zinc finger nucleic acid binding protein)
- IL6 (interleukin 6)
- UBE2I (ubiquitin conjugating enzyme E2 I)
- SQSTM1 (sequestosome 1)
- PDCD6IP (programmed cell death 6 interacting protein)
- MX1 (MX dynamin like GTPase 1)
- SMAD3 (SMAD family member 3)
